Disease: congenital bile acid synthesis defect 1
Species: Drosophila melanogaster
Database: Alliance of Genome Resources disease annotations
Description: A congenital bile acid synthesis defect characterized by progressive cholestatic liver disease, giant cell hepatitis, malabsorption of fat and fat-soluble vitamins, increased serum bilirubin and decreased serum cholesterol that has material basis in homozygous or compound heterozygous mutation in the HSD3B7 gene on chromosome 16p.
Identifier: DOID:0111071
Synonyms: 3-beta-hydroxy-delta-5-C27-steroid oxidoreductase deficiency; CBAS1; Congenital Bile Acid Synthesis Defect Type 1 (CBAS1); deficiency of 3-beta-hydroxy-delta-5-C27-steroid oxidoreductase; HSD3B7-RELATED CONDITION
Parent terms: is a congenital bile acid synthesis defect
Evidence codes: IEA electronic annotation

Associated genes (1):
- CG7724 (uncharacterized protein): implicated via orthology, IEA based on HSD3B7 (Hsa)
